Organism: Candida albicans SC5314
Source: Gene Ontology annotations
Aspect: molecular function
Evidence codes: IBA biological aspect of ancestor; IEA electronic annotation

Genes annotated directly (4):
- CAALFM_CR04560CA (multifunctional nuclease): enables, IEA
- PSO2 (Pso2p): enables, IBA
- EXO1 (Rad2 family nuclease): enables, IEA
- CAALFM_C102390WA (DNA cross-link repair protein PSO2): enables, IBA

Further genes annotated to more specific terms (1):
DEM1

GO term: 5'-3' DNA exonuclease activity
Catalysis of the sequential cleavage of mononucleotides from a free 5' terminus of a DNA molecule.
Identifier: GO:0035312
Synonyms: 5'-3' exodeoxyribonuclease activity
Parent terms: is a 5'-3' exonuclease activity; is a DNA exonuclease activity, producing 5'-phosphomonoesters
Child terms with annotated genes: single-stranded DNA 5'-3' DNA exonuclease activity (2); double-stranded DNA 5'-3' DNA exonuclease activity (1)
